Gene list: negative regulation of locomotion
Species: Homo sapiens
Database: Harmonizome dataset GO Biological Process Annotations 2015
Description: Any process that stops, prevents, or reduces the frequency, rate or extent of locomotion of a cell or organism. (Gene Ontology, GO_0040013)
Link: http://amigo.geneontology.org/amigo/term/GO:0040013
Set type: biological process

Genes (219):
ABHD2, ABHD6, ABR, ACVR1C, ACVRL1, ADA, ADAM15, ADARB1, ADGRG1, ADIPOQ, ADORA1, AGTR2, AIF1, ALOX15B, ANGPT2, ANGPT4, AP1AR, APCS, APEX1, APOD, APOE, APOH, ARAP3, ARHGAP4, ARHGDIA,
ARHGDIB, ARRDC3, BCL2, BCR, BMERB1, BMP10, BMP5, BRAF, BST2, C5, C5AR2, CCL2, CCL21, CCL25, CCL28, CD300A, CHRD, CITED2, CLIC4, CNN2, COL3A1, CSNK2B, CTNNA1, CX3CR1, CXCL12,
CXCL13, CYP1B1, DAB2IP, DACH1, DAG1, DLC1, DLL4, DPEP1, DPYSL3, DRD2, EGFL7, ELANE, ENG, EPHA1, EVL, FCN1, FCN3, FGF2, FLCN, FUZ, GATA3, GCSAM, GDF2, GHRL, GNRH1,
GPR173, GREM1, GRM5, GSN, GTPBP4, HAS1, HDAC5, HMGB1, HMOX1, HOXA7, HRG, HYAL2, IFITM1, IFITM2, IFITM3, IFNA2, IGFBP3, IGFBP5, IL1RN, IL24, IL33, IL4, ILK, ITGAV, ITGB1BP1,
KANK1, KLF4, KRIT1, KRT16, LDLRAD4, LRP1, MAGI2, MAP2K5, MARVELD3, MCC, MIA3, MID2, MMP28, MMRN2, NDRG4, NF1, NF2, NHERF1, NISCH, NKX2-1, NODAL, NOG, NOTCH1, NR2F2, NRP1,
OLFM1, OSBPL8, PADI2, PBLD, PDCD10, PDGFB, PFN2, PIN1, PKP2, PLCB1, PLXNA3, PLXNB3, PODN, PPARD, PTEN, PTGER4, PTPN2, PTPN23, PTPRG, PTPRJ, PTPRK, PTPRM, PTPRO, PTPRR, PTPRU,
PTX3, RABGEF1, RAP2A, RAP2B, RAP2C, RGCC, RNF20, RNF41, ROBO1, ROBO2, ROBO4, RRAS, SCAI, SEMA3A, SEMA3F, SEMA5A, SEMA6D, SEMG1, SERPINE1, SERPINF1, SFRP1, SFRP2, SHH, SINHCAF, SLIT1,
SLIT2, SMAD7, SNX3, SP100, SPINT2, SRF, SRGAP1, SRGAP2, SRGAP3, STAT3, STC1, STK24, STRAP, SULF1, SVBP, TACSTD2, TBX5, TCAF1, TGFB1, TGFBR3, THBS1, THY1, TIE1, TIMP1, TP53INP1,
TPM1, TRIB1, TRIM10, TRIM11, TRIM25, TRIM26, TRIM31, TRIM5, TRIM56, TRIM8, VASH1, VCL, WAS, WASL, WNT11, WNT3, WNT3A, WNT4, WNT5A
